# chronic myelomonocytic leukemia

Organism: Rattus norvegicus
Source: Alliance of Genome Resources disease annotations
Evidence codes: IEA electronic annotation

A chronic leukemia characterized by monocytosis, increased monocytes in the bone marrow, variable degrees of dysplasia, but an absence of immature granulocytes in the blood.

Associated genes (6):
- Asxl1 (ASXL transcriptional regulator 1): implicated via orthology, IEA based on ASXL1 (Hsa)
- Cdkn2b (cyclin-dependent kinase inhibitor 2B): implicated via orthology, IEA based on CDKN2B (Hsa)
- Csf3r (colony stimulating factor 3 receptor): implicated via orthology, IEA based on CSF3R (Hsa)
- Ezh2 (enhancer of zeste 2 polycomb repressive complex 2 subunit): implicated via orthology, IEA based on EZH2 (Hsa)
- Kdm6a (lysine demethylase 6A): implicated via orthology, IEA based on Kdm6a (Mmu)
- Tet2 (tet methylcytosine dioxygenase 2): implicated via orthology, IEA based on TET2 (Hsa)

Identifier: DOID:0080188
Synonyms: chronic myelomonocytic leukemias
Parent terms: is a chronic leukemia; is a myelodysplastic/myeloproliferative neoplasm; is a myeloid leukemia
